Organism: Xenopus laevis
Source: Alliance of Genome Resources disease annotations
Evidence codes: IEA electronic annotation

Associated genes (10):
- bcl2.L: implicated via orthology, IEA based on BCL2 (Hsa)
- bcl2.S: implicated via orthology, IEA based on BCL2 (Hsa)
- cd40.L (CD40 molecule, TNF receptor superfamily member 5 L homeolog): implicated via orthology, IEA based on CD40 (Hsa)
- cd40.S (CD40 molecule, TNF receptor superfamily member 5 S homeolog): implicated via orthology, IEA based on CD40 (Hsa)
- cd40lg.L (CD40 ligand (TNF superfamily, member 5, hyper-IgM syndrome) L homeolog): implicated via orthology, IEA based on CD40LG (Hsa)
- cd40lg.S (CD40 ligand (TNF superfamily, member 5, hyper-IgM syndrome) S homeolog): implicated via orthology, IEA based on CD40LG (Hsa)
- cd79b.L (CD79b molecule L homeolog): implicated via orthology, IEA based on CD79B (Hsa)
- irf4.L (interferon regulatory factor 4 L homeolog): marker via orthology, IEA based on IRF4 (Hsa)
- irf4.S (interferon regulatory factor 4 S homeolog): marker via orthology, IEA based on IRF4 (Hsa)
- kdsr.L (3-ketodihydrosphingosine reductase L homeolog): implicated via orthology, IEA based on KDSR (Hsa)

Disease: follicular lymphoma
A B-cell lymphoma that is characterized as an indolent non-Hodgkin's lymphoma and has material basis in follicle center B-cells (centrocytes and centroblasts).
Identifier: DOID:0050873
Synonyms: BCL2 apoptosis regulator; Brill Symmers disease; Follicular Large Cell Lymphoma; follicular large-cell lymphomas; Follicular Lymphomas; Follicular Mixed Cell Lymphoma
Parent terms: is a B-cell lymphoma
